chemotaxis to arachidonic acid (GO:0034670)
Mus musculus, miEAA, GO Annotations indirect mature

microRNAs (17):
mmu-miR-3089-5p mmu-miR-27a-5p mmu-miR-1195 mmu-miR-3087-3p mmu-miR-134-5p mmu-miR-3064-5p mmu-miR-340-5p mmu-miR-3085-3p mmu-miR-7a-5p mmu-miR-10a-3p mmu-miR-129-2-3p mmu-miR-9-5p mmu-miR-129-1-3p mmu-miR-181a-5p mmu-miR-7b-5p mmu-miR-380-3p mmu-miR-1199-5p
